Organism: Gallus gallus
Source: Gene Ontology annotations
Aspect: biological process
Evidence codes: IEA electronic annotation; ISS sequence or structural similarity

Genes annotated directly (4):
- OCA2 (OCA2 melanosomal transmembrane protein): involved in, IEA
- SLC45A2 (solute carrier family 45 member 2): involved in, IEA
- SLC7A11 (solute carrier family 7 member 11): involved in, IEA
- TMEM175 (transmembrane protein 175): involved in, ISS

GO term: lysosomal lumen pH elevation
Any process that increases the pH of the lysosomal lumen, corresponding to a decrease in hydrogen ion concentration.
Identifier: GO:0035752
Synonyms: lysosome pH elevation
Parent terms: is a intracellular pH elevation
